# Silverman-Handmaker type dyssegmental dysplasia

Organism: Drosophila melanogaster
Source: Alliance of Genome Resources disease annotations
Evidence codes: IEA electronic annotation

An osteochondrodysplasia characterized by short-limbed dwarfism, anisospondyly, and neonatal lethality that has material basis in autosomal recessive inheritance of homozygous or compound heterozygous mutation in the gene encoding perlecan (HSPG2) on chromosome 1p36.

Associated genes (1):
- trol (terribly reduced optic lobes): implicated via orthology, IEA based on HSPG2 (Hsa), Hspg2 (Mmu)

Identifier: DOID:0090032
Synonyms: anisospondylic camptomicromelic dwarfism; anisospondylic camptomicromelic dwarfism, Silverman-Handmaker type; DDSH; Dyssegmental dwarfism; Dyssegmental Dwarfism, Silverman-Handmaker Type; dyssegmental dysplasia
Parent terms: is a autosomal recessive disease; is a osteochondrodysplasia; is a Dwarfism
